# GSK2197149A

Organism: Homo sapiens
Source: Probes & Drugs

Targets (37):
- PRKD2 (protein kinase D2): inhibitor; biochemical pActivity 5.93
- MTOR (mechanistic target of rapamycin kinase): inhibitor; biochemical pActivity 6.27
- PIK3C3 (phosphatidylinositol 3-kinase catalytic subunit type 3): inhibitor; biochemical pActivity 5.96
- CSNK2A1 (casein kinase 2 alpha 1): inhibitor; biochemical pActivity 5.67
- PRKD3 (protein kinase D3): inhibitor; biochemical pActivity 5.72
- CSNK2A3 (casein kinase 2 alpha 3): inhibitor; biochemical pActivity 5.67
- PAK4 (p21 (RAC1) activated kinase 4): inhibitor; biochemical pActivity 6.25
- MAPK1 (mitogen-activated protein kinase 1): cellular pActivity 5.8
- MAP3K11 (mitogen-activated protein kinase kinase kinase 11): inhibitor; biochemical pActivity 5.88
- NME2 (NME/NM23 nucleoside diphosphate kinase 2): inhibitor; biochemical pActivity 5.84
- CSNK1A1 (casein kinase 1 alpha 1): inhibitor; biochemical pActivity 5.81
- TNIK (TRAF2 and NCK interacting kinase): inhibitor; biochemical pActivity 5.8
- PRKCA (protein kinase C alpha): inhibitor; biochemical pActivity 6.36
- PIK3CD (phosphatidylinositol-4,5-bisphosphate 3-kinase catalytic subunit delta): inhibitor; biochemical pActivity 7.98
- SIK2 (salt inducible kinase 2): inhibitor; biochemical pActivity 6.22
- MAP2K5 (mitogen-activated protein kinase kinase 5): inhibitor; biochemical pActivity 5.93
- GAK (cyclin G associated kinase): inhibitor; biochemical pActivity 6.46
- TGFBR2 (transforming growth factor beta receptor 2): inhibitor; biochemical pActivity 5.73
- MYLK3 (myosin light chain kinase 3): inhibitor; biochemical pActivity 5.69
- AURKB (aurora kinase B): biochemical pActivity 6.1
- STK4 (serine/threonine kinase 4): inhibitor; biochemical pActivity 5.83
- NUAK1 (NUAK family kinase 1): inhibitor; biochemical pActivity 5.77
- PI4KA (phosphatidylinositol 4-kinase alpha): inhibitor; biochemical pActivity 5.85
- JAK1 (Janus kinase 1): inhibitor; biochemical pActivity 5.91
- DCTPP1 (dCTP pyrophosphatase 1): inhibitor; biochemical pActivity 5.94
- ADCK1 (aarF domain containing kinase 1): inhibitor; biochemical pActivity 5.81
- BMP2K (BMP2 inducible kinase): inhibitor; biochemical pActivity 6.27
- AAK1 (AP2 associated kinase 1): inhibitor; biochemical pActivity 7.19
- FLT3 (fms related receptor tyrosine kinase 3): inhibitor; biochemical pActivity 5.97
- PIK3CG (phosphatidylinositol-4,5-bisphosphate 3-kinase catalytic subunit gamma): inhibitor; biochemical pActivity 6.09
- IRAK4 (interleukin 1 receptor associated kinase 4): inhibitor; biochemical pActivity 5.8
- PI4KB (phosphatidylinositol 4-kinase beta): inhibitor; biochemical pActivity 6.05
- KCNH2 (potassium voltage-gated channel subfamily H member 2): cellular pActivity 5.6
- MAPK3 (mitogen-activated protein kinase 3): cellular pActivity 5.8
- IRAK3 (interleukin 1 receptor associated kinase 3): inhibitor; biochemical pActivity 5.89
- PIK3CA (phosphatidylinositol-4,5-bisphosphate 3-kinase catalytic subunit alpha): inhibitor; biochemical pActivity 6.96
- SYK (spleen associated tyrosine kinase): biochemical pActivity 6.4
